# HYPERCHOLESTEROLEMIA, FAMILIAL, 1

Organism: Homo sapiens
Source: Comparative Toxicogenomics Database

Marker or mechanism genes (5):
- APOA2 (apolipoprotein A2): OMIM 143890
- EPHX2 (epoxide hydrolase 2): OMIM 143890
- GHR (growth hormone receptor): OMIM 143890
- LDLR (low density lipoprotein receptor): OMIM 143890
- PPP1R17 (protein phosphatase 1 regulatory subunit 17): OMIM 143890

Identifier: OMIM:143890
